GO term: positive regulation of anoikis
Species: Bos taurus
Database: Gene Ontology annotations
Description: Any process that activates or increases the frequency, rate or extent of anoikis.
Identifier: GO:2000210
Synonyms: positive regulation of detachment induced cell death; positive regulation of suspension induced apoptosis
Parent terms: is a positive regulation of apoptotic process; is a regulation of anoikis
Regulates: positively regulates anoikis
Aspect: biological process
Evidence codes: IBA biological aspect of ancestor; IEA electronic annotation; ISS sequence or structural similarity

Genes annotated directly (4):
- SIK1 (salt inducible kinase 1): involved in, IEA
- PTRH2 (peptidyl-tRNA hydrolase 2): involved in, IBA
- TLE5 (TLE family member 5, transcriptional modulator): involved in, IEA
- BRMS1 (BRMS1 transcriptional repressor and anoikis regulator): involved in, ISS
